Closed Head Injuries
Rattus norvegicus, Rat Genome Database disease ontology annotations

Traumatic injuries to the cranium where the integrity of the skull is not compromised and no bone fragments or other objects penetrate the skull and DURA MATER. This frequently results in mechanical injury being transmitted to intracranial structures which may produce TRAUMATIC BRAIN INJURIES, hemorrhage, or CRANIAL NERVE INJURIES. (From Rowland, Merritt's Textbook of Neurology, 9th ed, p417)

Identifier: DOID:9006008
Synonyms: Blunt Head Injuries; Blunt Head Injury; Closed Head Injury; Closed Head Trauma; Closed Head Traumas; Nonpenetrating Head Injuries
Parent terms: is a Nonpenetrating Wounds; is a Craniocerebral Trauma
Child terms with annotated genes: Brain Concussion (7)
Evidence codes: IEP expression pattern; ISO sequence orthology

Genes annotated directly (6):
- Igfbp3 (insulin-like growth factor binding protein 3): ISO PMID:12002507
- Igf1 (insulin-like growth factor 1): ISO PMID:12002507
- Vim (vimentin): IEP PMID:8833197
- Gfap (glial fibrillary acidic protein): IEP PMID:8833197
- Becn1 (beclin 1): ISO PMID:16004578
- Got1 (glutamic-oxaloacetic transaminase 1): ISO PMID:17014847

Further genes annotated to more specific terms (7):
Drd2, Drd3, Drd4, Il6, Ptger2, Ptgs1, Ptgs2
